TMEM255A (Homo sapiens): relations recorded in curated interaction databases

TMEM255A interacts with ANKRD13D (IntAct/BioGRID) [PMID 26186194, 28514442, 33961781]; APP (BioGRID) [PMID 21832049]; CANX (IntAct/BioGRID) [PMID 30833792]; COLGALT2 (BioGRID) [PMID 26186194]; DDX39A (BioGRID) [PMID 32393512]; GCA (IntAct/BioGRID) [PMID 26186194, 28514442, 33961781]; ITCH (IntAct/BioGRID) [PMID 26186194, 28514442, 33961781]; KCTD2 (IntAct/BioGRID) [PMID 26186194, 28514442, 33961781]; MACO1 (IntAct/BioGRID) [PMID 30833792]; NEDD4 (IntAct/BioGRID) [PMID 26186194, 28514442, 33961781]; NEDD4L (BioGRID) [PMID 33961781]; SEC24B (IntAct/BioGRID) [PMID 26186194, 28514442]; TNPO1 (IntAct/BioGRID) [PMID 30833792]; UBASH3B (BioGRID) [PMID 26186194]; WWP1 (IntAct/BioGRID) [PMID 26186194, 28514442, 33961781]; WWP2 (IntAct/BioGRID) [PMID 26186194, 28514442, 33961781].